Organism: Rattus norvegicus
Source: miEAA, miRTarBase mature

microRNAs (1):
- rno-miR-132-3p

microRNA set: Lrrfip1
